Organism: Bos taurus
Source: Gene Ontology annotations
Aspect: cellular component
Evidence codes: IBA biological aspect of ancestor; IEA electronic annotation

Genes annotated directly (2):
- RTKN (rhotekin): is active in, IBA
- MYH9 (myosin heavy chain 9): located in, IEA

GO term: actomyosin contractile ring
A cytoskeletal structure composed of actin filaments and myosin that forms beneath the plasma membrane of many cells, including animal cells and yeast cells, in a plane perpendicular to the axis of the spindle, i.e. the cell division plane. In animal cells, the contractile ring is located at the cleavage furrow. In budding fungal cells, e.g. mitotic S. cerevisiae cells, the contractile ring forms at the mother-bud neck before mitosis.
Identifier: GO:0005826
Synonyms: CAR; contractile actomyosin ring
Parent terms: is a contractile ring; part of cortical actin cytoskeleton; part of cell division site
